Organism: Mus musculus
Source: miEAA, miRPathDB GO Molecular function mature

microRNAs (5):
mmu-miR-1932, mmu-miR-2861, mmu-miR-369-5p, mmu-miR-450a-5p, mmu-miR-713

microRNA set: DNA-binding transcription factor activity
